# Arteritis

Organism: Rattus norvegicus
Source: Rat Genome Database disease ontology annotations
Evidence codes: ISO sequence orthology

INFLAMMATION of any ARTERIES.

Genes annotated directly (3):
- Cyp1a1 (cytochrome P450, family 1, subfamily a, polypeptide 1): ISO from CTD PMID:19022366
- Pon1 (paraoxonase 1): ISO from CTD PMID:19022366
- Proc (protein C, inactivator of coagulation factors Va and VIIIa): ISO from CTD PMID:17139375

Further genes annotated to more specific terms (35):
- Dll1 (delta like canonical Notch ligand 1)
- Vegfa (vascular endothelial growth factor A)
- Cx3cl1 (C-X3-C motif chemokine ligand 1)
- Fcgr3a (Fc gamma receptor 3A)
- Myh11 (myosin heavy chain 11)
- Tlr4 (toll-like receptor 4)
- Csf2 (colony stimulating factor 2)
- Gdnf (glial cell derived neurotrophic factor)
- Nos2 (nitric oxide synthase 2)
- Mmp2 (matrix metallopeptidase 2)
- Mmp9 (matrix metallopeptidase 9)
- Jag1 (jagged canonical Notch ligand 1)
- Ifng (interferon gamma)
- Il18 (interleukin 18)
- Mmp3 (matrix metallopeptidase 3)
- Ccl2 (C-C motif chemokine ligand 2)
- Crp (C-reactive protein)
- Mbl2 (mannose binding lectin 2)
- Ptpn22 (protein tyrosine phosphatase, non-receptor type 22)
- Il21r (interleukin 21 receptor)
- Fbn1 (fibrillin 1)
- Il2 (interleukin 2)
- Il17a (interleukin 17A)
- Mlx (MAX dimerization protein MLX)
- Fgf2 (fibroblast growth factor 2)
- Ager (advanced glycosylation end product-specific receptor)
- Mfge8 (milk fat globule EGF and factor V/VIII domain containing)
- Fcgr2a (Fc gamma receptor 2A)
- Il4 (interleukin 4)
- Gfra1 (GDNF family receptor alpha 1)
- Chi3l1 (chitinase 3 like 1)
- Septin5 (septin 5)
- Eln (elastin)
- RT1-Db1 (RT1 class II, locus Db1)
- RT1-CE16 (RT1 class I, locus CE16)

Identifier: DOID:9002564
Synonyms: Arterial Inflammation; Arteritides
Parent terms: is a vasculitis
Child terms with annotated genes: temporal arteritis (23); Takayasu's arteritis (8); polyarteritis nodosa (7)
